GO term: IkappaB kinase complex
Species: Canis lupus familiaris
Database: Gene Ontology annotations
Description: A trimeric protein complex that phosphorylates inhibitory-kappaB (I-kappaB) proteins. The complex is composed of two kinase subunits (alpha and beta) and a regulatory gamma subunit (also called NEMO). In a resting state, NF-kappaB dimers are bound to inhibitory IKB proteins, sequestering NF-kappaB in the cytoplasm. Phosphorylation of I-kappaB targets I-kappaB for ubiquitination and proteasomal degradation, thus releasing the NF-kappaB dimers, which can translocate to the nucleus to bind DNA and regulate transcription.
Identifier: GO:0008385
Synonyms: heterotrimeric IKK complex; IKK complex; trimeric IKK complex
Parent terms: is a serine/threonine protein kinase complex; part of cytosol
Aspect: cellular component
Evidence codes: IBA biological aspect of ancestor; IEA electronic annotation

Genes annotated directly (4):
- IKBKB (inhibitor of nuclear factor kappa B kinase subunit beta): part of, IBA; IEA
- IKBKG (inhibitor of nuclear factor kappa B kinase regulatory subunit gamma): part of, IBA; IEA
- CHUK (component of inhibitor of nuclear factor kappa B kinase complex): part of, IBA; IEA
- PYCARD (PYD and CARD domain containing): colocalizes with, IEA
